Organism: Homo sapiens
Source: Harmonizome dataset GO Biological Process Annotations 2025
Set type: biological process
Association: gene-biological process associations from curated gene annotations
Measurement: association by literature curation

Genes (7):
CENPA, CENPI, CENPW, HJURP, MIS18A, NASP, OIP5

Gene list: CENP-A containing chromatin assembly
Link: http://amigo.geneontology.org/amigo/term/GO:0034080
